Organism: Homo sapiens
Source: LncTarD

Positively regulated targets (5):
- CD44 (CD44 molecule (IN blood group)): Colorectal cancer, cell proliferation(+);cell migration(+);cell invasion(+);apoptosis process(-);cell cycle(+);cell metastasis(+); PMID 34882869
- MIR21 (microRNA 21): Colorectal cancer, cell proliferation(+);cell migration(+);cell invasion(+);apoptosis process(-);cell cycle(+);cell metastasis(+); PMID 34882869
- MIR302A (microRNA 302a): Colorectal cancer, cell proliferation(+);cell migration(+);cell invasion(+);apoptosis process(-);cell cycle(+);cell metastasis(+); PMID 34882869
- NANOG (Nanog homeobox): Colorectal cancer, cell proliferation(+);cell migration(+);cell invasion(+);apoptosis process(-);cell cycle(+);cell metastasis(+); PMID 34882869
- SOX2 (SRY-box transcription factor 2): Colorectal cancer, cell proliferation(+);cell migration(+);cell invasion(+);apoptosis process(-);cell cycle(+);cell metastasis(+); PMID 34882869

Regulator (lncRNA or gene): LOC100507144
